Organism: Xenopus tropicalis
Source: Gene Ontology annotations
Aspect: biological process
Evidence codes: IBA biological aspect of ancestor

Genes annotated directly (3):
- iqgap1 (IQ motif containing GTPase activating protein 1): involved in, IBA
- iqgap2 (IQ motif containing GTPase activating protein 2): involved in, IBA
- iqgap3 (IQ motif containing GTPase activating protein 3): involved in, IBA

GO term: mitotic actomyosin contractile ring assembly actin filament organization
Any actin filament organization that is involved in mitotic actomyosin contractile ring assembly.
Identifier: GO:1903479
Synonyms: actin filament organisation involved in contractile ring assembly involved in mitotic cytokinesis; actin filament organisation involved in mitotic actomyosin contractile ring assembly; actin filament organization involved in mitotic actomyosin contractile ring assembly
Parent terms: is a mitotic cell cycle process; is a actomyosin contractile ring assembly actin filament organization; part of mitotic actomyosin contractile ring assembly
